Lipomatosis
Homo sapiens, DisGeNET, all sources

UMLS: C0023801
Class: Disease or Syndrome

Score 0.3 or more (1):
PTEN

Score below 0.1, mostly text-mined (15):
- PIK3CA (phosphatidylinositol-4,5-bisphosphate 3-kinase catalytic subunit alpha)
- CEL (carboxyl ester lipase)
- MTOR (mechanistic target of rapamycin kinase)
- KRAS (KRas proto-oncogene, GTPase)
- MEN1 (menin 1)
- ABCB1 (ATP binding cassette subfamily B member 1)
- PIK3CB (phosphatidylinositol-4,5-bisphosphate 3-kinase catalytic subunit beta)
- PIK3CD (phosphatidylinositol-4,5-bisphosphate 3-kinase catalytic subunit delta)
- PIK3CG (phosphatidylinositol-4,5-bisphosphate 3-kinase catalytic subunit gamma)
- HNF1B (HNF1 homeobox B)
- HMGA2 (high mobility group AT-hook 2)
- MFN2 (mitofusin 2)
- PNPLA6 (patatin like domain 6, lysophospholipase)
- TBC1D9 (TBC1 domain family member 9)
- TBL1XR1 (TBL1X/Y related 1)
